# positive regulation of protein kinase activity (GO:0045860)

Organism: Caenorhabditis elegans
Source: WormEnrichr library GO Biological Process GeneRIF
Set type: genes linked to the term through PubMed papers that mention both

Genes (18):
sydn-1 cdk-1 dapk-1 lin-1 pdhk-2 daf-16 let-23 pinn-1 lgl-1 skn-1 egg-5 dkf-1 egg-4 mbk-2 cdk-9 age-1 hsf-1 eps-8
